# hexokinase activity

Organism: Candida tropicalis MYA-3404
Source: Gene Ontology annotations
Aspect: molecular function
Evidence codes: IEA electronic annotation

Catalysis of the reaction: ATP + D-hexose = ADP + D-hexose 6-phosphate.

Genes annotated directly (2):
- GLK1 (glucokinase): enables, IEA
- HXK2 (hexokinase 2): enables, IEA

Further genes annotated to more specific terms (1):
HXK1

Identifier: GO:0004396
Parent terms: is a phosphotransferase activity, alcohol group as acceptor; is a carbohydrate kinase activity
Child terms with annotated genes: mannokinase activity (1)
